Organism: Caenorhabditis elegans
Source: WormEnrichr library GO Biological Process 2018
Set type: genes annotated to a Gene Ontology biological process

Genes (19):
let-767, lias-1, lin-46, moc-1, moc-3, moc-5, moc-6, nmrk-1, srdf-2.1, srdf-2.2, wht-1, wht-2, wht-3, wht-4, wht-5, wht-6, wht-7, wht-8, ZK1251.3

Gene list: organic cyclic compound biosynthetic process (GO:1901362)
